Set: RNAi effector complex (GO:0031332)
Species: Caenorhabditis elegans
Database: WormEnrichr library GO Cellular Component AutoRIF
Set type: genes linked to the term through PubMed papers that mention both

Genes (12):
- sta-1 (Signal transducer and activator of transcription 1)
- ajm-1 (Apical junction molecule;Apical junction molecule ajm-1)
- sid-3 (Tyrosine-protein kinase sid-3)
- drh-3 (Helicase ATP-binding domain-containing protein)
- set-4 (Histone-lysine N-methyltransferase Suv4-20)
- rnst-2 (Ribonuclease T2 protein rnst-2)
- drh-1 (Helicase ATP-binding domain-containing protein;RNA helicase)
- cdk-1 (Cyclin-dependent kinase 1)
- rict-1 (RICTOR_N domain-containing protein;Rapamycin-insensitive companion of mTOR domain-containing protein)
- rde-4 (DRBM domain-containing protein)
- set-1 (Histone-lysine N-methyltransferase set-1;SET domain-containing protein)
- dpy-21 (Lysine-specific demethylase 9)
